RAD21 (RAD21 cohesin complex component)
Homo sapiens, TransmiR v3, ChIP-seq

Level 1: binding at a predicted promoter (541):
hsa-mir-3197, hsa-mir-3085, hsa-mir-5708, hsa-mir-598, hsa-mir-4733, hsa-mir-3190, hsa-mir-4266, hsa-mir-12122, hsa-mir-7973-2, hsa-mir-9-1, hsa-mir-6716, hsa-mir-6763, hsa-mir-4254, hsa-mir-3151, hsa-mir-548ao, hsa-mir-3198-2, hsa-mir-4660, hsa-mir-137, hsa-mir-11181, hsa-mir-4465, hsa-mir-7159, hsa-mir-1179, hsa-mir-6771, hsa-mir-548z, hsa-mir-10527,
hsa-mir-6500, hsa-mir-10522, hsa-mir-4268, hsa-mir-371b, hsa-mir-3913-1, hsa-mir-296, hsa-mir-5692c-2, hsa-mir-7-2, hsa-mir-548ah, hsa-mir-8085, hsa-mir-4509-2, hsa-mir-1258, hsa-mir-10395, hsa-mir-1277, hsa-mir-219a-1, hsa-mir-6131, hsa-mir-8071-2, hsa-mir-8078, hsa-mir-4278, hsa-mir-4686, hsa-mir-6077, hsa-mir-4460, hsa-mir-4464, hsa-mir-20a, hsa-mir-8067,
hsa-mir-4674, hsa-mir-146b, hsa-mir-409, hsa-mir-8052, hsa-mir-3179-3, hsa-mir-17, hsa-mir-152, hsa-mir-181d, hsa-mir-369, hsa-mir-4492, hsa-mir-211, hsa-let-7a-3, hsa-mir-532, hsa-mir-10392, hsa-mir-10398, hsa-mir-125b-1, hsa-mir-1302-8, hsa-mir-215, hsa-mir-661, hsa-mir-4530, hsa-mir-4737, hsa-mir-6773, hsa-mir-4793, hsa-mir-12114, hsa-mir-4497,
hsa-mir-6724-1, hsa-mir-1268a, hsa-mir-4740, hsa-mir-224, hsa-mir-33b, hsa-mir-551a, hsa-mir-3179-2, hsa-mir-1302-2, hsa-mir-4324, hsa-mir-548d-2, hsa-mir-3130-1, hsa-mir-4678, hsa-mir-4291, hsa-mir-500a, hsa-mir-4729, hsa-mir-3191, hsa-mir-4319, hsa-mir-548ax, hsa-mir-12135, hsa-mir-511, hsa-mir-2682, hsa-mir-6080, hsa-mir-4694, hsa-mir-3180-4, hsa-mir-335,
hsa-mir-4671, hsa-mir-3059, hsa-mir-153-1, hsa-mir-6788, hsa-mir-1233-1, hsa-mir-3648-2, hsa-mir-10401, hsa-mir-12117, hsa-mir-3074, hsa-mir-4514, hsa-mir-3158-2, hsa-mir-1-1, hsa-mir-5197, hsa-mir-3116-2, hsa-mir-6724-4, hsa-mir-548f-3, hsa-mir-26b, hsa-mir-1302-9, hsa-mir-3202-2, hsa-mir-497, hsa-mir-6730, hsa-mir-6880, hsa-mir-606, hsa-mir-10400, hsa-mir-3908,
hsa-mir-298, hsa-mir-5707, hsa-mir-374a, hsa-mir-4683, hsa-mir-3670-4, hsa-mir-4690, hsa-mir-483, hsa-mir-8089, hsa-mir-138-1, hsa-mir-502, hsa-mir-2681, hsa-mir-2355, hsa-mir-4425, hsa-mir-1208, hsa-mir-10a, hsa-mir-12132, hsa-mir-3180-5, hsa-mir-4649, hsa-mir-3166, hsa-mir-4487, hsa-mir-9-2, hsa-mir-6770-2, hsa-mir-651, hsa-mir-5196, hsa-mir-4636,
hsa-let-7b, hsa-mir-489, hsa-mir-4696, hsa-mir-3180-1, hsa-mir-613, hsa-mir-6757, hsa-mir-188, hsa-mir-4483, hsa-mir-3180-3, hsa-mir-8059, hsa-mir-4533, hsa-mir-759, hsa-mir-4703, hsa-mir-4759, hsa-mir-3664, hsa-mir-3919, hsa-mir-548v, hsa-mir-6784, hsa-mir-1233-2, hsa-mir-192, hsa-mir-6082, hsa-mir-196a-2, hsa-mir-6129, hsa-mir-330, hsa-mir-4289,
hsa-mir-6737, hsa-mir-6833, hsa-mir-6076, hsa-mir-9-3, hsa-mir-577, hsa-mir-4705, hsa-mir-190a, hsa-mir-4540, hsa-mir-1250, hsa-mir-1245b, hsa-mir-1469, hsa-mir-19b-1, hsa-mir-1184-2, hsa-mir-548ag-2, hsa-mir-660, hsa-mir-718, hsa-mir-5692b, hsa-mir-653, hsa-mir-5691, hsa-mir-3688-2, hsa-mir-7852, hsa-mir-662, hsa-mir-6883, hsa-mir-412, hsa-mir-3648-1,
hsa-mir-362, hsa-mir-342, hsa-mir-548ap, hsa-mir-3975, hsa-mir-4640, hsa-mir-11401, hsa-mir-4301, hsa-mir-3972, hsa-mir-548f-2, hsa-mir-3174, hsa-mir-4299, hsa-mir-12113, hsa-mir-12124, hsa-mir-320b-2, hsa-mir-3150b, hsa-mir-4443, hsa-mir-548ai, hsa-mir-4436b-1, hsa-mir-548x-2, hsa-mir-9898, hsa-mir-3678, hsa-mir-129-2, hsa-mir-6072, hsa-mir-10523, hsa-mir-6828,
hsa-mir-204, hsa-mir-1911, hsa-mir-338, hsa-mir-9986, hsa-mir-150, hsa-mir-208b, hsa-mir-3671, hsa-mir-6872, hsa-mir-545, hsa-mir-550b-1, hsa-mir-4783, hsa-mir-501, hsa-mir-4521, hsa-mir-4712, hsa-mir-122b, hsa-mir-1302-10, hsa-mir-5571, hsa-mir-4787, hsa-mir-6765, hsa-mir-1184-3, hsa-mir-4450, hsa-mir-6829, hsa-mir-6511a-4, hsa-mir-4310, hsa-mir-3180-2,
hsa-mir-548q, hsa-mir-603, hsa-mir-4716, hsa-mir-3670-3, hsa-mir-4466, hsa-mir-5087, hsa-mir-6071, hsa-mir-1206, hsa-mir-3148, hsa-mir-4432, hsa-mir-1284, hsa-mir-4256, hsa-mir-4513, hsa-mir-3176, hsa-mir-6724-3, hsa-mir-3649, hsa-mir-587, hsa-mir-4477b, hsa-mir-4708, hsa-mir-129-1, hsa-mir-3155b, hsa-mir-4481, hsa-mir-944, hsa-mir-101-2, hsa-mir-12133,
hsa-mir-7153, hsa-mir-4253, hsa-mir-4433a, hsa-mir-378d-1, hsa-mir-3714, hsa-mir-711, hsa-mir-10525, hsa-mir-19a, hsa-mir-3160-2, hsa-mir-6756, hsa-mir-3927, hsa-mir-5002, hsa-mir-548o, hsa-mir-5693, hsa-mir-1290, hsa-mir-675, hsa-mir-3686, hsa-mir-4801, hsa-mir-12128, hsa-mir-10397, hsa-mir-4420, hsa-mir-124-3, hsa-mir-374b, hsa-mir-4267, hsa-mir-4329,
hsa-mir-34a, hsa-mir-548ak, hsa-mir-452, hsa-mir-9851, hsa-mir-8055, hsa-mir-3945, hsa-mir-194-2, hsa-mir-6529, hsa-mir-4316, hsa-mir-3921, hsa-mir-126, hsa-mir-548h-4, hsa-mir-3926-2, hsa-mir-3661, hsa-mir-378b, hsa-mir-5186, hsa-mir-5589, hsa-mir-6090, hsa-mir-548ay, hsa-mir-410, hsa-mir-6782, hsa-mir-764, hsa-mir-5003, hsa-mir-4710, hsa-mir-346,
hsa-mir-548h-2, hsa-mir-3184, hsa-mir-6815, hsa-mir-4536-1, hsa-mir-12115, hsa-mir-139, hsa-mir-12130, hsa-mir-1302-5, hsa-mir-4520-2, hsa-mir-1205, hsa-mir-4746, hsa-mir-4726, hsa-mir-151b, hsa-mir-4442, hsa-mir-1912, hsa-mir-649, hsa-mir-4477a, hsa-mir-617, hsa-mir-4280, hsa-mir-4509-1, hsa-mir-6511a-2, hsa-mir-128-2, hsa-mir-670, hsa-mir-92a-1, hsa-mir-4754,
hsa-mir-568, hsa-mir-6777, hsa-mir-4260, hsa-mir-5703, hsa-mir-3976, hsa-mir-5188, hsa-mir-5680, hsa-mir-4757, hsa-mir-4652, hsa-mir-212, hsa-mir-5700, hsa-mir-6810, hsa-mir-3196, hsa-mir-548w, hsa-mir-5685, hsa-mir-6083, hsa-mir-9899, hsa-mir-4251, hsa-mir-6069, hsa-mir-7845, hsa-mir-194-1, hsa-mir-181a-2, hsa-mir-9903, hsa-mir-101-1, hsa-mir-6089-1,
hsa-mir-5696, hsa-mir-885, hsa-mir-421, hsa-mir-11399, hsa-mir-3199-1, hsa-mir-320b-1, hsa-mir-12121, hsa-mir-4739, hsa-mir-1273h, hsa-mir-3665, hsa-mir-4495, hsa-mir-1268b, hsa-mir-22, hsa-mir-5689, hsa-mir-6724-2, hsa-mir-9900, hsa-mir-448, hsa-mir-8075, hsa-mir-199a-1, hsa-mir-18a, hsa-mir-486-1, hsa-mir-575, hsa-mir-132, hsa-mir-195, hsa-mir-3621,
hsa-mir-646, hsa-mir-3167, hsa-mir-4714, hsa-mir-6068, hsa-mir-4536-2, hsa-mir-203b, hsa-mir-12127, hsa-mir-92b, hsa-mir-663a, hsa-mir-548h-5, hsa-mir-3925, hsa-mir-1298, hsa-mir-8076, hsa-mir-4752, hsa-mir-6842, hsa-mir-563, hsa-mir-4496, hsa-mir-133a-2, hsa-mir-4794, hsa-mir-4684, hsa-mir-3124, hsa-mir-3145, hsa-mir-4527, hsa-mir-10399, hsa-mir-197,
hsa-mir-12118, hsa-mir-1207, hsa-mir-4322, hsa-mir-12125, hsa-mir-3907, hsa-mir-3670-1, hsa-mir-656, hsa-mir-3663, hsa-mir-5704, hsa-mir-3913-2, hsa-mir-181b-2, hsa-mir-8070, hsa-mir-10396b, hsa-mir-5004, hsa-mir-9718, hsa-mir-7977, hsa-mir-7112, hsa-mir-7155, hsa-mir-1249, hsa-mir-4261, hsa-mir-130b, hsa-mir-184, hsa-mir-422a, hsa-mir-500b, hsa-mir-10396a,
hsa-mir-6860, hsa-mir-4297, hsa-mir-592, hsa-mir-4488, hsa-mir-1285-2, hsa-mir-12129, hsa-mir-642b, hsa-mir-4695, hsa-mir-639, hsa-mir-130a, hsa-mir-4486, hsa-mir-6813, hsa-mir-602, hsa-mir-4294, hsa-mir-6132, hsa-mir-4645, hsa-mir-4304, hsa-mir-4516, hsa-mir-12119, hsa-mir-6823, hsa-mir-3943, hsa-mir-567, hsa-mir-3147, hsa-mir-4656, hsa-mir-4325,
hsa-mir-5684, hsa-mir-618, hsa-mir-3159, hsa-mir-181c, hsa-mir-3619, hsa-mir-1302-3, hsa-mir-1538, hsa-mir-4767, hsa-mir-6126, hsa-mir-6886, hsa-mir-6887, hsa-mir-301b, hsa-mir-7846, hsa-mir-6774, hsa-mir-1234, hsa-mir-3928, hsa-mir-548f-5, hsa-mir-3529, hsa-mir-7151, hsa-mir-1184-1, hsa-mir-642a, hsa-mir-202, hsa-mir-4731, hsa-mir-4478, hsa-mir-10393,
hsa-mir-657, hsa-mir-492, hsa-mir-12126, hsa-mir-6859-2, hsa-mir-3143, hsa-mir-541, hsa-mir-615, hsa-mir-1264, hsa-mir-4522, hsa-mir-3188, hsa-mir-5191, hsa-mir-4508, hsa-mir-1260b, hsa-mir-4469, hsa-mir-1271, hsa-mir-3666, hsa-mir-6787, hsa-mir-4476, hsa-mir-3650, hsa-mir-6796, hsa-mir-10394, hsa-mir-4697, hsa-mir-1302-7, hsa-mir-4503, hsa-mir-3915,
hsa-mir-5587, hsa-mir-4736, hsa-mir-4763, hsa-mir-4760, hsa-mir-3185, hsa-mir-4638, hsa-mir-4421, hsa-mir-378i, hsa-mir-320e, hsa-mir-10526, hsa-mir-4505, hsa-mir-4796, hsa-mir-12136, hsa-mir-4665, hsa-mir-1843, hsa-mir-9902-1

Level 2: binding at a promoter supported by high-throughput data (822):
hsa-let-7a-1, hsa-let-7a-2, hsa-let-7c, hsa-let-7d, hsa-let-7e, hsa-let-7f-1, hsa-let-7f-2, hsa-let-7g, hsa-let-7i, hsa-mir-100, hsa-mir-103a-1, hsa-mir-103a-2, hsa-mir-106b, hsa-mir-107, hsa-mir-1178, hsa-mir-1180, hsa-mir-1181, hsa-mir-1182, hsa-mir-1183, hsa-mir-1199, hsa-mir-1200, hsa-mir-1204, hsa-mir-122, hsa-mir-1224, hsa-mir-1225,
hsa-mir-1226, hsa-mir-1227, hsa-mir-1228, hsa-mir-1229, hsa-mir-1231, hsa-mir-1236, hsa-mir-1237, hsa-mir-1238, hsa-mir-124-2, hsa-mir-1243, hsa-mir-1244-1, hsa-mir-1244-3, hsa-mir-1247, hsa-mir-1248, hsa-mir-1251, hsa-mir-1252, hsa-mir-1253, hsa-mir-1254-1, hsa-mir-1255a, hsa-mir-1255b-2, hsa-mir-1256, hsa-mir-125a, hsa-mir-125b-2, hsa-mir-1262, hsa-mir-1266,
hsa-mir-1267, hsa-mir-1273c, hsa-mir-1273d, hsa-mir-1273f, hsa-mir-1273g, hsa-mir-1276, hsa-mir-1278, hsa-mir-128-1, hsa-mir-1281, hsa-mir-1285-1, hsa-mir-1286, hsa-mir-1287, hsa-mir-1288, hsa-mir-1289-1, hsa-mir-1289-2, hsa-mir-1291, hsa-mir-1292, hsa-mir-1293, hsa-mir-1294, hsa-mir-1296, hsa-mir-1301, hsa-mir-1302-11, hsa-mir-1302-4, hsa-mir-1303, hsa-mir-1304,
hsa-mir-1305, hsa-mir-1306, hsa-mir-1307, hsa-mir-1322, hsa-mir-1343, hsa-mir-135a-1, hsa-mir-135a-2, hsa-mir-135b, hsa-mir-140, hsa-mir-141, hsa-mir-147b, hsa-mir-148a, hsa-mir-148b, hsa-mir-151a, hsa-mir-153-2, hsa-mir-1537, hsa-mir-1539, hsa-mir-155, hsa-mir-15a, hsa-mir-15b, hsa-mir-16-1, hsa-mir-16-2, hsa-mir-181a-1, hsa-mir-181b-1, hsa-mir-182,
hsa-mir-1825, hsa-mir-183, hsa-mir-185, hsa-mir-186, hsa-mir-187, hsa-mir-1908, hsa-mir-1909, hsa-mir-191, hsa-mir-1910, hsa-mir-1913, hsa-mir-1914, hsa-mir-1915, hsa-mir-193a, hsa-mir-193b, hsa-mir-196a-1, hsa-mir-196b, hsa-mir-1976, hsa-mir-198, hsa-mir-199a-2, hsa-mir-200a, hsa-mir-200b, hsa-mir-200c, hsa-mir-203a, hsa-mir-21, hsa-mir-210,
hsa-mir-2110, hsa-mir-2116, hsa-mir-214, hsa-mir-218-1, hsa-mir-218-2, hsa-mir-223, hsa-mir-2276, hsa-mir-2277, hsa-mir-2278, hsa-mir-23a, hsa-mir-23b, hsa-mir-24-1, hsa-mir-24-2, hsa-mir-2467, hsa-mir-25, hsa-mir-26a-2, hsa-mir-27a, hsa-mir-27b, hsa-mir-28, hsa-mir-2861, hsa-mir-2909, hsa-mir-29a, hsa-mir-29b-1, hsa-mir-29b-2, hsa-mir-29c,
hsa-mir-301a, hsa-mir-3064, hsa-mir-30a, hsa-mir-30b, hsa-mir-30c-1, hsa-mir-30c-2, hsa-mir-30d, hsa-mir-30e, hsa-mir-31, hsa-mir-3115, hsa-mir-3116-1, hsa-mir-3121, hsa-mir-3122, hsa-mir-3125, hsa-mir-3126, hsa-mir-3127, hsa-mir-3128, hsa-mir-3129, hsa-mir-3133, hsa-mir-3134, hsa-mir-3135a, hsa-mir-3136, hsa-mir-3137, hsa-mir-3138, hsa-mir-3139,
hsa-mir-3140, hsa-mir-3146, hsa-mir-3150a, hsa-mir-3152, hsa-mir-3153, hsa-mir-3155a, hsa-mir-3157, hsa-mir-3160-1, hsa-mir-3161, hsa-mir-3162, hsa-mir-3163, hsa-mir-3164, hsa-mir-3165, hsa-mir-3170, hsa-mir-3171, hsa-mir-3173, hsa-mir-3175, hsa-mir-3177, hsa-mir-3178, hsa-mir-3179-1, hsa-mir-3179-4, hsa-mir-3181, hsa-mir-3182, hsa-mir-3183, hsa-mir-3189,
hsa-mir-3192, hsa-mir-3193, hsa-mir-3194, hsa-mir-3198-1, hsa-mir-3199-2, hsa-mir-32, hsa-mir-3200, hsa-mir-320a, hsa-mir-324, hsa-mir-326, hsa-mir-339, hsa-mir-33a, hsa-mir-340, hsa-mir-345, hsa-mir-3605, hsa-mir-3607, hsa-mir-3609, hsa-mir-3610, hsa-mir-3611, hsa-mir-3613, hsa-mir-3614, hsa-mir-3615, hsa-mir-3616, hsa-mir-3618, hsa-mir-3620,
hsa-mir-3651, hsa-mir-3652, hsa-mir-3653, hsa-mir-3654, hsa-mir-3655, hsa-mir-3656, hsa-mir-3657, hsa-mir-3658, hsa-mir-3659, hsa-mir-365a, hsa-mir-365b, hsa-mir-3662, hsa-mir-3667, hsa-mir-3675, hsa-mir-3677, hsa-mir-3679, hsa-mir-3680-1, hsa-mir-3680-2, hsa-mir-3684, hsa-mir-3690-1, hsa-mir-3691, hsa-mir-3692, hsa-mir-375, hsa-mir-378d-2, hsa-mir-378g,
hsa-mir-378j, hsa-mir-383, hsa-mir-3909, hsa-mir-3912, hsa-mir-3914-2, hsa-mir-3916, hsa-mir-3917, hsa-mir-3920, hsa-mir-3922, hsa-mir-3926-1, hsa-mir-3929, hsa-mir-3936, hsa-mir-3938, hsa-mir-3939, hsa-mir-3940, hsa-mir-3941, hsa-mir-3942, hsa-mir-3944, hsa-mir-3960, hsa-mir-3973, hsa-mir-3978, hsa-mir-423, hsa-mir-424, hsa-mir-425, hsa-mir-4257,
hsa-mir-4258, hsa-mir-4259, hsa-mir-4263, hsa-mir-4274, hsa-mir-4281, hsa-mir-4285, hsa-mir-4287, hsa-mir-429, hsa-mir-4292, hsa-mir-4293, hsa-mir-4295, hsa-mir-4296, hsa-mir-4306, hsa-mir-4307, hsa-mir-4308, hsa-mir-4315-1, hsa-mir-4315-2, hsa-mir-4317, hsa-mir-4320, hsa-mir-4323, hsa-mir-4326, hsa-mir-4422, hsa-mir-4424, hsa-mir-4427, hsa-mir-4428,
hsa-mir-4434, hsa-mir-4435-1, hsa-mir-4435-2, hsa-mir-4438, hsa-mir-4439, hsa-mir-4440, hsa-mir-4441, hsa-mir-4444-1, hsa-mir-4447, hsa-mir-4448, hsa-mir-4449, hsa-mir-4451, hsa-mir-4452, hsa-mir-4453, hsa-mir-4457, hsa-mir-4458, hsa-mir-4459, hsa-mir-4461, hsa-mir-4467, hsa-mir-4470, hsa-mir-4473, hsa-mir-4474, hsa-mir-4479, hsa-mir-4480, hsa-mir-4482,
hsa-mir-4485, hsa-mir-4489, hsa-mir-4498, hsa-mir-4499, hsa-mir-449a, hsa-mir-449b, hsa-mir-449c, hsa-mir-4500, hsa-mir-4504, hsa-mir-4506, hsa-mir-450a-1, hsa-mir-450a-2, hsa-mir-450b, hsa-mir-4511, hsa-mir-4512, hsa-mir-4515, hsa-mir-4517, hsa-mir-4518, hsa-mir-4519, hsa-mir-4523, hsa-mir-4526, hsa-mir-4528, hsa-mir-4529, hsa-mir-4531, hsa-mir-4534,
hsa-mir-4535, hsa-mir-454, hsa-mir-455, hsa-mir-4632, hsa-mir-4633, hsa-mir-4635, hsa-mir-4637, hsa-mir-4639, hsa-mir-4641, hsa-mir-4642, hsa-mir-4644, hsa-mir-4646, hsa-mir-4647, hsa-mir-4648, hsa-mir-4651, hsa-mir-4653, hsa-mir-4654, hsa-mir-4655, hsa-mir-4657, hsa-mir-4658, hsa-mir-4663, hsa-mir-4664, hsa-mir-4666a, hsa-mir-4666b, hsa-mir-4667,
hsa-mir-4668, hsa-mir-4669, hsa-mir-4672, hsa-mir-4673, hsa-mir-4676, hsa-mir-4677, hsa-mir-4680, hsa-mir-4681, hsa-mir-4685, hsa-mir-4687, hsa-mir-4688, hsa-mir-4691, hsa-mir-4698, hsa-mir-4700, hsa-mir-4706, hsa-mir-4707, hsa-mir-4709, hsa-mir-4715, hsa-mir-4720, hsa-mir-4721, hsa-mir-4722, hsa-mir-4723, hsa-mir-4724, hsa-mir-4725, hsa-mir-4727,
hsa-mir-4728, hsa-mir-4730, hsa-mir-4735, hsa-mir-4738, hsa-mir-4741, hsa-mir-4742, hsa-mir-4744, hsa-mir-4745, hsa-mir-4748, hsa-mir-4749, hsa-mir-4750, hsa-mir-4751, hsa-mir-4753, hsa-mir-4755, hsa-mir-4756, hsa-mir-4758, hsa-mir-4761, hsa-mir-4762, hsa-mir-4764, hsa-mir-4765, hsa-mir-4766, hsa-mir-4768, hsa-mir-4769, hsa-mir-4771-2, hsa-mir-4773-1,
hsa-mir-4774, hsa-mir-4775, hsa-mir-4777, hsa-mir-4779, hsa-mir-4781, hsa-mir-4782, hsa-mir-4784, hsa-mir-4785, hsa-mir-4795, hsa-mir-4797, hsa-mir-4798, hsa-mir-4799, hsa-mir-4800, hsa-mir-4802, hsa-mir-4803, hsa-mir-4804, hsa-mir-484, hsa-mir-491, hsa-mir-4999, hsa-mir-499a, hsa-mir-5000, hsa-mir-5001, hsa-mir-5006, hsa-mir-5008, hsa-mir-5009,
hsa-mir-5010, hsa-mir-503, hsa-mir-504, hsa-mir-5047, hsa-mir-505, hsa-mir-5088, hsa-mir-5089, hsa-mir-5090, hsa-mir-5091, hsa-mir-5094, hsa-mir-5095, hsa-mir-5096, hsa-mir-5187, hsa-mir-5190, hsa-mir-5192, hsa-mir-5193, hsa-mir-5194, hsa-mir-542, hsa-mir-544b, hsa-mir-548a-3, hsa-mir-548aa-2, hsa-mir-548ac, hsa-mir-548al, hsa-mir-548am, hsa-mir-548aq,
hsa-mir-548ar, hsa-mir-548as, hsa-mir-548at, hsa-mir-548au, hsa-mir-548aw, hsa-mir-548b, hsa-mir-548bb, hsa-mir-548c, hsa-mir-548d-1, hsa-mir-548e, hsa-mir-548f-1, hsa-mir-548h-1, hsa-mir-548h-3, hsa-mir-548j, hsa-mir-548k, hsa-mir-548n, hsa-mir-548o-2, hsa-mir-548s, hsa-mir-548u, hsa-mir-550a-1, hsa-mir-550a-2, hsa-mir-550a-3, hsa-mir-551b, hsa-mir-553, hsa-mir-554,
hsa-mir-555, hsa-mir-556, hsa-mir-5579, hsa-mir-558, hsa-mir-5581, hsa-mir-5582, hsa-mir-5584, hsa-mir-5585, hsa-mir-5586, hsa-mir-559, hsa-mir-5591, hsa-mir-561, hsa-mir-562, hsa-mir-564, hsa-mir-566, hsa-mir-5682, hsa-mir-5687, hsa-mir-5688, hsa-mir-569, hsa-mir-5690, hsa-mir-5695, hsa-mir-5697, hsa-mir-5698, hsa-mir-5699, hsa-mir-5702,
hsa-mir-5706, hsa-mir-574, hsa-mir-576, hsa-mir-578, hsa-mir-5787, hsa-mir-579, hsa-mir-580, hsa-mir-581, hsa-mir-582, hsa-mir-583, hsa-mir-584, hsa-mir-585, hsa-mir-586, hsa-mir-589, hsa-mir-590, hsa-mir-591, hsa-mir-593, hsa-mir-595, hsa-mir-597, hsa-mir-600, hsa-mir-601, hsa-mir-604, hsa-mir-605, hsa-mir-607, hsa-mir-6070,
hsa-mir-6073, hsa-mir-6075, hsa-mir-6079, hsa-mir-608, hsa-mir-6081, hsa-mir-6084, hsa-mir-609, hsa-mir-611, hsa-mir-612, hsa-mir-6124, hsa-mir-6125, hsa-mir-6133, hsa-mir-614, hsa-mir-616, hsa-mir-6165, hsa-mir-619, hsa-mir-620, hsa-mir-621, hsa-mir-623, hsa-mir-624, hsa-mir-625, hsa-mir-626, hsa-mir-627, hsa-mir-628, hsa-mir-629,
hsa-mir-630, hsa-mir-632, hsa-mir-634, hsa-mir-635, hsa-mir-636, hsa-mir-637, hsa-mir-638, hsa-mir-640, hsa-mir-641, hsa-mir-643, hsa-mir-644a, hsa-mir-647, hsa-mir-648, hsa-mir-6501, hsa-mir-6504, hsa-mir-6505, hsa-mir-6506, hsa-mir-6508, hsa-mir-6509, hsa-mir-6510, hsa-mir-6511a-1, hsa-mir-6511b-1, hsa-mir-6511b-2, hsa-mir-6512, hsa-mir-6513,
hsa-mir-6514, hsa-mir-6515, hsa-mir-6516, hsa-mir-652, hsa-mir-658, hsa-mir-659, hsa-mir-664a, hsa-mir-664b, hsa-mir-671, hsa-mir-6719, hsa-mir-6721, hsa-mir-6723, hsa-mir-6727, hsa-mir-6728, hsa-mir-6731, hsa-mir-6732, hsa-mir-6733, hsa-mir-6734, hsa-mir-6735, hsa-mir-6736, hsa-mir-6738, hsa-mir-6739, hsa-mir-6740, hsa-mir-6741, hsa-mir-6742,
hsa-mir-6743, hsa-mir-6745, hsa-mir-6746, hsa-mir-6747, hsa-mir-6748, hsa-mir-6749, hsa-mir-6750, hsa-mir-6751, hsa-mir-6752, hsa-mir-6753, hsa-mir-6754, hsa-mir-6755, hsa-mir-6758, hsa-mir-6759, hsa-mir-6760, hsa-mir-6761, hsa-mir-6762, hsa-mir-6764, hsa-mir-6766, hsa-mir-6767, hsa-mir-6768, hsa-mir-6769a, hsa-mir-6769b, hsa-mir-6770-1, hsa-mir-6770-3,
hsa-mir-6772, hsa-mir-6775, hsa-mir-6776, hsa-mir-6778, hsa-mir-6779, hsa-mir-6780a, hsa-mir-6780b, hsa-mir-6781, hsa-mir-6783, hsa-mir-6785, hsa-mir-6786, hsa-mir-6789, hsa-mir-6790, hsa-mir-6791, hsa-mir-6792, hsa-mir-6793, hsa-mir-6794, hsa-mir-6797, hsa-mir-6798, hsa-mir-6799, hsa-mir-6800, hsa-mir-6801, hsa-mir-6802, hsa-mir-6803, hsa-mir-6804,
hsa-mir-6805, hsa-mir-6806, hsa-mir-6807, hsa-mir-6808, hsa-mir-6809, hsa-mir-6811, hsa-mir-6812, hsa-mir-6814, hsa-mir-6816, hsa-mir-6817, hsa-mir-6818, hsa-mir-6819, hsa-mir-6820, hsa-mir-6821, hsa-mir-6822, hsa-mir-6824, hsa-mir-6825, hsa-mir-6826, hsa-mir-6827, hsa-mir-6830, hsa-mir-6831, hsa-mir-6832, hsa-mir-6834, hsa-mir-6835, hsa-mir-6836,
hsa-mir-6837, hsa-mir-6838, hsa-mir-6839, hsa-mir-6840, hsa-mir-6841, hsa-mir-6843, hsa-mir-6844, hsa-mir-6845, hsa-mir-6846, hsa-mir-6847, hsa-mir-6848, hsa-mir-6849, hsa-mir-6850, hsa-mir-6851, hsa-mir-6852, hsa-mir-6853, hsa-mir-6854, hsa-mir-6855, hsa-mir-6856, hsa-mir-6859-1, hsa-mir-6859-3, hsa-mir-6861, hsa-mir-6862-1, hsa-mir-6862-2, hsa-mir-6864,
hsa-mir-6865, hsa-mir-6866, hsa-mir-6868, hsa-mir-6869, hsa-mir-6870, hsa-mir-6871, hsa-mir-6873, hsa-mir-6874, hsa-mir-6875, hsa-mir-6876, hsa-mir-6877, hsa-mir-6878, hsa-mir-6879, hsa-mir-6881, hsa-mir-6882, hsa-mir-6885, hsa-mir-6888, hsa-mir-6889, hsa-mir-6891, hsa-mir-6892, hsa-mir-6893, hsa-mir-6894, hsa-mir-6895, hsa-mir-7-1, hsa-mir-7-3,
hsa-mir-708, hsa-mir-7106, hsa-mir-7107, hsa-mir-7108, hsa-mir-7109, hsa-mir-7110, hsa-mir-7111, hsa-mir-7113, hsa-mir-7114, hsa-mir-7150, hsa-mir-7152, hsa-mir-7156, hsa-mir-7157, hsa-mir-7158, hsa-mir-7161, hsa-mir-744, hsa-mir-760, hsa-mir-761, hsa-mir-762, hsa-mir-765, hsa-mir-766, hsa-mir-769, hsa-mir-7703, hsa-mir-7704, hsa-mir-7705,
hsa-mir-7706, hsa-mir-7843, hsa-mir-7844, hsa-mir-7847, hsa-mir-7848, hsa-mir-7850, hsa-mir-7851, hsa-mir-7854, hsa-mir-7855, hsa-mir-7974, hsa-mir-7976, hsa-mir-7978, hsa-mir-8057, hsa-mir-8058, hsa-mir-8064, hsa-mir-8065, hsa-mir-8066, hsa-mir-8072, hsa-mir-8077, hsa-mir-8082, hsa-mir-8086, hsa-mir-8485, hsa-mir-873, hsa-mir-874, hsa-mir-876,
hsa-mir-877, hsa-mir-887, hsa-mir-921, hsa-mir-922, hsa-mir-93, hsa-mir-933, hsa-mir-937, hsa-mir-938, hsa-mir-939, hsa-mir-940, hsa-mir-941-1, hsa-mir-941-2, hsa-mir-941-3, hsa-mir-941-4, hsa-mir-941-5, hsa-mir-942, hsa-mir-943, hsa-mir-95, hsa-mir-96, hsa-mir-98, hsa-mir-99a, hsa-mir-99b
